# SRCAP (Snf2 related CREBBP activator protein)

Organism: Homo sapiens
Source: ChEA3 tissue library, skin
Content: genes co-expressed with the factor in samples of this tissue

Co-expressed genes (300):
HCFC1, SRRM2, POLR2A, MTCL2, POM121C, ATN1, KMT2D, PRRC2A, PRPF8, MGRN1, NCOR2, HNRNPUL1, ANKRD52, ATXN2L, CNOT3, RPTOR, ARHGAP35, POM121, ACIN1, SNRNP200, RAVER1, SYMPK, SF1, SCAF4, PCNX3,
SUPT6H, DOT1L, SAMD4B, SAFB, KHSRP, SETD1A, HNRNPUL2-BSCL2, SEC16A, TRRAP, FUS, ZNF592, CIC, ARID1A, SF3A1, SMARCA4, KMT2B, PI4KA, DVL3, ZBTB12, ZC3H18, TNRC18, EWSR1, PTBP1, XPO6, ZMIZ1,
SKI, ANKRD11, ILF3, CHERP, NUP214, CCAR2, PLCG1, CSNK1D, MAML1, POLE, MECP2, CPSF7, PRRC2B, GBF1, RAI1, UBAP2L, SYNGAP1, RERE, TRIO, UBTF, SEC14L1, INPPL1, LLGL1, PATL1, RBM14,
ARHGAP17, PTPN23, PPRC1, SRRT, AKT2, ZNF865, PACS1, DNM2, CTC-281F24.5, BAZ2A, VAC14, MRTFA, ATP2A2, EP300, RP11-603B24.2, BCL9L, PCBP2, ASXL1, ZNF512B, MED15, DGCR8, ZNF384, PBX2, PDPR, CARM1,
SCAF1, NPLOC4, MLLT1, SIN3B, NUMA1, TAOK2, TNPO2, NDST1, ACTN4, GGA3, ABL1, INTS1, FOXP4, NUP188, ADD1, HUWE1, PRKACA, ZNF609, CDC42BPB, MEF2D, SMARCC2, UBA1, ZC3H7B, MTA1, UPF1,
USP36, SAFB2, MADD, FLNA, NCOA6, RP11-424C20.2, KLC1, PPP6R1, NACC1, NFIC, RIPOR1, BRD4, WDR6, FAM168A, ZNF618, CAPN15, IQSEC1, PKD1P1, EIF4G1, NLGN2, WNK1, SPEN, POLR1A, NDOR1, TMEM94,
BRPF3, MAST2, EHMT1, PLEKHG2, RP11-697E2.7, HNRNPM, SF3B2, DAG1, GNAS, MKI67, LASP1, MPRIP, REXO1, GLYR1, PPP1R9B, CLPTM1, CALM3, GATAD2A, BRD2, GTF2I, DLG4, NSD2, U2AF2, STRN4, EDC4,
LENG8, NUCLEOLIN, MAVS, LMNB2, CHD3, HIRA, CIZ1, CPSF1, WIZ, RAB11FIP3, RANBP3, SART1, BAG6, PRKCSH, INCENP, ZMIZ2, SETD1B, GLI3, HIPK2, MAPK7, ARHGDIA, DNMT1, DHX38, REPIN1, SMARCB1,
CRTC2, CRTC1, PKD1P6, PKD1, GANAB, SZRD1, ARHGAP33, MAP2K7, KDM5C, HTT, PIP5K1A, ZZEF1, WASF2, MEGF8, SF3A2, ZNRF2P1, PRPF19, SNRNP70, PIEZO1, TRAPPC10, FZR1, MAPKAPK2, GTF3C1, RAPGEF1, LMNB1,
GAK, LARP1, PPP5C, DENND4B, KIFC1, CTXN1, MLLT6, NEURL4, PHF12, CLEC16A, MDC1, MAP4, SUPT5H, SPTAN1, DCAF15, PTMS, BCORL1, FBRS, EPN1, CICP22, TAF15, WDR82, HNRNPUL2, BCAR1, MCM3AP,
SUN2, WDTC1, CASKIN2, MAT2A, CHD4, ATXN1L, SEPTIN9, TMEM184B, ATP13A1, BICRA, CMTM1, KDM4B, SMARCD1, SMC1A, NFIX, DIDO1, ATXN7L3, RARA, TGOLN2, ZC3H3, DCAF7, ANAPC2, GSK3A, ZNF316, HNRNPAB,
RNF40, KIRREL1, MED16, SETD5, GATAD2B, RIN3, DLGAP4, NBPF1, RP11-958N24.1, CLASRP, KLC2, PAK4, SYVN1, MICAL3, RP11-1212A22.1, UBN1, SF3B3, PCBP1, DAGLA, ABCA2, SUGP2, ESPL1, MIDN, CTDSP2, GPR17
